# otolith morphogenesis (GO:0032474)

Organism: Danio rerio
Source: FishEnrichr library GO Biological Process 2018
Set type: genes annotated to a Gene Ontology biological process

Genes (14):
- lrp5 (low density lipoprotein receptor-related protein 5)
- hnf1ba (HNF1 homeobox Ba)
- dcdc2b (doublecortin domain containing 2B)
- jag1b (jagged canonical Notch ligand 1b)
- sparc (secreted protein, acidic, cysteine-rich (osteonectin))
- lmx1bb (LIM homeobox transcription factor 1, beta b)
- slc26a2 (solute carrier family 26 member 2)
- ttc4 (tetratricopeptide repeat domain 4)
- otogl (otogelin-like)
- ttc9c (tetratricopeptide repeat domain 9C)
- ttc39c (tetratricopeptide repeat domain 39C)
- ttc36 (tetratricopeptide repeat domain 36)
- odad4 (outer dynein arm docking complex subunit 4)
- smo (smoothened, frizzled class receptor)
